Organism: Candida parapsilosis CDC317
Source: Gene Ontology annotations
Aspect: biological process
Evidence codes: IEA electronic annotation

Genes annotated directly: acts upstream of or within, IEA (4):
RRN11, TBP1, CPAR2_800660, CPAR2_212200

GO term: transcription initiation at RNA polymerase I promoter
A transcription initiation process that takes place at a RNA polymerase I gene promoter. Ribosomal RNAs (rRNA) genes are transcribed by RNA polymerase I.
Identifier: GO:0006361
Synonyms: transcription initiation from Pol I promoter; transcription initiation from RNA polymerase I promoter
Parent terms: is a DNA-templated transcription initiation; part of transcription by RNA polymerase I
Child terms with annotated genes: RNA polymerase I preinitiation complex assembly (1)
